# secretion by lung epithelial cell involved in lung growth

Organism: Sus scrofa
Source: Gene Ontology annotations
Aspect: biological process
Evidence codes: IEA electronic annotation

The controlled release of liquid by a lung epithelial cell that contributes to an increase in size of the lung as part of its development.

Genes annotated directly (2):
- FGF10 (fibroblast growth factor 10): involved in, IEA
- FGF7 (fibroblast growth factor 7): involved in, IEA

Identifier: GO:0061033
Parent terms: is a secretion by cell; part of lung growth
